Organism: Homo sapiens
Source: miEAA, miRWalk GO mature

microRNAs (8):
hsa-let-7b-5p hsa-miR-1-3p hsa-miR-101-3p hsa-miR-145-5p hsa-miR-199a-5p hsa-miR-335-5p hsa-miR-423-5p hsa-miR-615-3p

microRNA set: GO0072289 metanephric nephron tubule formation
